Organism: Sus scrofa
Source: Gene Ontology annotations
Aspect: molecular function
Evidence codes: IBA biological aspect of ancestor; IEA electronic annotation

Genes annotated directly (2):
- GFPT1 (glutamine--fructose-6-phosphate transaminase 1): enables, IEA; IBA
- GFPT2 (glutamine-fructose-6-phosphate transaminase 2): enables, IEA; IBA

GO term: L-glutamine:D-fructose-6-phosphate transaminase (isomerizing) activity
Catalysis of the reaction: D-fructose 6-phosphate + L-glutamine = D-glucosamine 6-phosphate + L-glutamate.
Identifier: GO:0004360
Synonyms: glucosamine-6-phosphate isomerase (glutamine-forming) activity; glutamine-fructose-6-phosphate transaminase (isomerizing) activity
Parent terms: is a amino acid transaminase activity
